Organism: Drosophila melanogaster
Source: FlyEnrichr library GO Biological Process 2018
Set type: genes annotated to a Gene Ontology biological process

Genes (10):
baz, Cdc42, arm, aPKC, ttk, seq, par-6, btl, sty, wg

Gene set: branching morphogenesis of an epithelial tube (GO:0048754)
